# PMC6042247-NIHMS966841-supplement-Sup Table 2.xlsx-Gene Sets-NEUROD2 NEUROD2

Organism: Homo sapiens
Source: Enrichr library Rummagene transcription factors
Set type: gene sets mined from supplementary tables of open-access papers
Resource: https://rummagene.com/

Genes (26):
SLC28A2, IRF8, PLK4, BUB1, RABGAP1L, DTNA, CDKN2A, VANGL1, ARHGEF7, VDAC3, DMD, TSPYL2, TNFAIP3, KIF5A, ALDH9A1, POR, IL6ST, MN1, PLCB1, IL15RA, CAP1, SLC15A1, ZNFX1, GNG11, ATP1A1,
CIDEA

Study: PMC6042247
